Organism: Rattus norvegicus
Source: miEAA, miRandola mature

microRNAs (4):
rno-let-7b-5p rno-miR-103-3p rno-miR-148b-3p rno-miR-221-3p

microRNA set: microvesicle
